Transcription factor: AT1G69570 (part 3 of 3)
Species: Arabidopsis thaliana
Database: AGRIS AtRegNet

DAP-seq targets, PMID 27203113, continued:
AT5G07800, AT1G53610, AT5G38960, AT3G06840, AT5G35207, AT1G67280, AT5G40140, AT5G28760, AT2G07030, MIF2, RAP, NAC048, AT5G25770, AT5G49370, AT5G20460, AT2G02190, AT4G31450, AT3G30708, AT3G33084, AT1G68710, AT4G39750, SOG1, PAP19, AT2G31215, AT3G42390,
AT2G16000, AT3G03240, AT5G46645, AT2G22180, AT3G60238, AT3G59800, ADK1, QRT1, AT4G09580, AT1G29160, AT3G33187, AT3G09010, LNG1, SAUR36, ZIP5, AUF2, AT1G21440, AT2G18770, AT5G42620, AAE17, AT1G70518, AT2G06980, SDH8, AT3G45120, AT3G43358,
AT1G67650, AT2G10611, AT5G45973, AT1G23700, AT5G26670, AT4G10613, AT4G29000, AT5G43200, REV, CLT1, AT5G18920, AT3G50651, AT2G07550, MIR413, AT4G19830, RAP2.7, AT1G75060, AT1G32337, AT3G11490, DDI1, AT1G47370, SPI, AT3G12040, UMAMIT42, AT4G08692,
AT3G06962, SEC8, CYP706A1, AT4G17960, VAM3, AT3G10180, AT3G22940, AT3G51620, PIN1, AT1G11670, AGAL1, HO4, GLX2-4, VPS41, AT4G29370, ABCB11, BOR4, AT4G40050, AT5G40150, OBP3, AT1G19880, iqd2, AT2G03470, AT4G01671, DPBF2,
AT3G25719, PDCB4, AT3G13560, AT5G40130, AT4G15953, EHD1, AT5G13880, CMPG2, AT3G29647, AT1G15670, AT3G30885, AT5G60670, IAGLU, NRPD1A, AT4G30470, PHV, AT2G04675, GSTU25, AT2G01210, AT5G51812, FRUCT5, AT5G03250, AT4G07850, AT3G57680, GT2,
TMKL1, AT4G14620, AT3G63050, AT3G06090, AT5G18310, AT4G37432, CKL6, AT1G36950, AT3G30335, AT2G24990, AT4G26490, NPG1, AT2G36670, AT1G52820, AT5G22730, NRPB8A, AT4G30020, AT4G05510, AT1G18810, AT4G27620, AT5G23760, VPS54, AT4G30940, AT3G58760, AT3G11420,
AT4G10050, AT2G27650, AT5G27603, MCM5, AT4G06474, AT5G07330, IAA14, AT5G57720, ASML2, AT1G36420, YAB3, AT4G24025, ATG8F, AT3G30859, AT5G59770, AT2G30945, AT1G42350, AT2G20723, AT3G11310, AT2G16990, PGA4, AT3G01961, ERF14, AT4G26950, SOT7,
POR C, XTH30, AT4G14548, CRU3, AT1G14260, AT2G05632, LCR12, AT5G30495, AT1G04430, MYB31, AT3G11580, OEP7, AT4G06489, AT4G40011, AT3G28650, AT2G34110, AT1G36040, AT4G27450, AT2G47740, AT1G23040, ATGP4, AT2G18323, AT4G08120, AT1G70790, CDT1B,
D27, UGT72B3, AT5G15265, AT4G11630, AT3G07720, AGP27, AT1G75760, RPT4A, AT5G33715, GLTP2, AT4G04925, PDLP6, AT1G63960, AT1G36280, AT1G26940, AT2G05980, AT5G48500, AT3G48235, MLO8, LEP, RIN4, AT4G17310, AT4G35335, AT5G22930, AT1G72960,
AT2G19420, AT1G29310, AT1G45215, ZFP4, AT2G01680, AT2G27710, TIM17-2, AT2G47440, AT3G17500, JAZ11, AT2G43120, AT5G09755, VAL3, AT4G05523, GATA20, AT2G12408, AGF2, WIP3, AT2G14070, CRF8, CML42, MIR867, AGL67, FBP, AT1G61750,
AT3G51470, ZIP1, GATL7, AT2G05910, LUG, CKI1, AT2G39710, MPK4, AT2G18070, AT3G55240, CalS7, NdhT, ZAT6, SK4, AT4G35905, AT4G34500, AT2G22941, AT1G30080, AT3G49210, AT4G23740, AT2G13730, NRPD7, AT4G13530, AT1G78250, NCLPP7,
PYRD, CYP96A9, BAM3, AT1G42450, AT2G11320, TAFII15, AT3G45256, AT4G19530, AT3G50320, NAGS2, AT5G34560, AT3G29265, AT2G27160, ATCTH, NHL2, FED A, WAV2, AT2G03350, BBM, AT4G18282, PRA1.G2, AT1G55964, AT4G02482, ALD1, AT1G04670,
SYTD, AT5G47020, AT5G39540, AT1G18950, AT5G06630, AT3G17830, AT5G55565, MYB26, ATH1, AT5G57070, AT3G01350, AT5G23400, SCPL45, AT1G04480, NET1C, LGT8, AT3G11600, PHO1, AT4G21216, ABI2, CRR7, AT1G27660, AT5G40790, AT1G61320, AT4G14358,
AT3G57250, AT4G12140, PID2, AT1G61105, APT4, AT1G25390, TET8, AT1G78110, EOL1, AT4G09462, AT3G27883, AT1G21140, AT2G05570, AT1G49832, AT1G36140, FC2, AT4G07932, AT1G36640, SGR4, WIP4, AT5G56890, AT2G47120, FH6, SAG13, AT3G03726,
MYB27, BAP2, AT5G04045, sks12, emb1427, SS2, GAPC1, AT5G14210, AT1G23130, AT3G55540, AT1G70040, AT2G14950, AT2G41835, AT4G03140, CYP81F2, AT5G17590, AT2G27460, AT4G16500, AT2G14600, AT1G30320, AT5G37840, AT2G06500, AT5G64552, AT3G29431, AT2G21210,
AT1G27210, AT3G14410, MIR858a, MOL1, AT2G38260, XRCC2, AT1G35270, TT10, MLO14, AT3G13310, LUL4, HDA05, AT5G28285, CRK3, AT5G01170, FLK, AT1G11930, AT1G30060, AT1G44990, AT2G38510, AT5G07810, AT5G14890, FBW2, AT2G06410, AT2G02610,
AT4G24970, NAC028, CDPK9, FAF3, AT4G11175, AT5G40600, 3BETAHSD/D2, GSTU26, AT5G42250, AT1G45160, AT1G75920, RPN8A, AT5G18340, SUT2, AT1G76360, AT3G16760, AT3G32130, AT5G19090, AT1G36920, AT3G52055, AT5G41640, AT5G48490, BBX19, AT1G21000, AT1G03720,
AT4G14746, CNGC18, LYK3, SULTR1;2, AT2G31940, MKP1, GSL04, AT2G27090, AT1G64355, GASA6, FAB1A, AT3G21215, AT2G17740, AT4G01460, MGP, SNRK2.9, AT4G14661, AT1G36010, AT4G28564, GLX2-1, AT4G17140, AT4G29103, NRPB4, AT2G15730, AT1G74680,
AT5G66180, AT4G00560, AT1G47765, AT2G20100, AT4G34400, SHP2, AT5G55440, PIN6, AT5G03990, TPR16, RNS1, MS1, AT4G03590, AO, IAA13, GASA1, AT2G11462, AT4G29100, AT5G66607, MYB55, AT2G24696, TBL32, AT2G01080, CYCD3;3, APK3,
AT3G13140, ST2A, AT5G02760, GulLO7, TIM9, XRN3, AGL90, AT4G26040, WRKY4, AT3G51750, AT4G19520, AGP24, IBS1, AT1G31490, AT3G57010, AT3G28685, AT1G35513, AT3G07540, ROP9, AT4G22250, MSI1, AT5G23170, AT2G44760, AT5G51190, ARK3,
AT1G72010, AT1G49790, AT3G45390, AT5G23235, ATB' GAMMA, ABO3, AT3G54290, AT5G52020, AT1G06450, NTL9, AT5G66600, EXO, AT5G02480, AT4G10655, HISN6B, AT4G06493, SCL3, AT2G26730, AT1G36580, AT4G33040, AT4G10030, BGLU31, STT3A, AT4G25310, AT1G75980,
DGS1, PTR1, AT1G06060, SDG25, AT5G11242, HAM4, AT5G37140, AT5G17410, SPL12, AT5G65440, DYL1, AT2G12510, TPR1, AT1G78865, AT2G19540, Phox3, AT3G42220, AT1G75880, AT4G08868, AT1G36510, AT3G56880, RPK2, AT3G62560, AT3G28855, KCS13,
AT5G42280, AT3G33163, AT2G32450, AT4G17660, AT1G18410, XI-I, NGA3, AT4G13960, AT2G27280, AT5G41190, HEI10, AT1G72220, AT3G11860, AT3G18050, MLO13, UVR3, AT5G62865, AT1G77060, AT3G02880, PRORP3, YUC8, AT2G07600, DGL, AT1G48970, AT2G34360,
AT3G62310, AT1G10300, AT4G31140, AT2G11220, FUT2, AT5G39532, AT4G36170, PGL1, HXK1, AT4G12830, AT5G35340, AT1G17090, AGL6, 5PTASE11, ABCG1, AT5G36223, AT3G05220, AT1G28395, AT1G34640, AT4G08485, MIR472, UCNL, AT2G28410, AT2G20620, AT5G63620,
AT2G02700, AT1G46192, YUC9, AT5G31804, RGP2, MCM2, HAF01, AT5G25415, AT4G08145, Nek7, IRX14-L, AT5G64550, AT5G09620, MTO2, AT5G67490, AT1G72800, RRTF1, PPa5, BSK8, AT1G69140, AT1G56660, AT2G01560, AT2G17110, DRM2, PDE135,
AT5G61890, AT1G25570, AT5G06560, PUM5, REF4, MIR165b, AT5G36990, AT5G61090, AT5G42825, ESR1, TLP10, AT3G08600, AT5G17795, AT5G35610, AT4G26675, SERAT3;2, LARP1c, AT5G37940, AT2G12760, VLN1, ATL2, OFP4, MYB11, AT3G56760, AT1G63200,
AT2G04865, Prx37, ANT, AT3G25190, IDL4, AT5G44260, AT3G27050, NGA4, FAB1C, AT5G18755, AT1G72870, EHB1, AT3G44955, TIP2, AT4G00250, CYP71A25, FKF1, LBO1, AT3G17800, AT5G65575, AT1G36070, AT5G28040, AT2G38090, AT5G50090, AREB3,
PIN8, AT2G14060, AT4G19740, AT2G40130, AT1G21738, AT1G35350, NUDT4, AT1G33220, CLE21, AT3G26742, AT5G11840, GH9B8, AT2G39390, ARF19, AT1G35146, AT1G43171, AT3G57360, AT1G33450, TIR1, PYL4, SHN1, AT1G59453, AT4G08875, AT1G49230, AT1G62045,
AT5G40900, AT2G27340, RR24, AT1G73066, AT4G14650, AT3G59440, AT2G23970, AT1G11820, AT4G02940, UBC20, AT5G17570, SOS3, AT2G20515, AT3G27886, AT4G19220, NRB4, BRX, AT5G51195, AT3G33091, AGD1, AT2G14843, AT5G15360, AT5G18770, SPL14, AT4G08450,
PPX2, HXK2, FLA15, AT1G37113, CPK21, IAA9, AT5G62830, ATC, AT1G36480, AT3G44810, GALS1, AT1G43810, AT5G18130, AT3G08030, AT5G50900, AT2G21680, AT5G04885, AT1G42390, AT3G49230, AT1G10850, AT2G22730, GPAT6, AT4G33080, AT5G28560, RIC2,
AT3G55520, AT3G50123, AT1G69360, AT5G26080, AT3G19540, AT3G24610, AT2G33320, DEG15, GC1, MSL9, AT1G54905, YSL1, AT2G25970, AT5G07260, AT4G13455, AT4G22160, CYP705A24, UGE5, EMB3123, COPT4, AT1G68670, AT1G29080, MAB1, WRKY70, LOX1,
AT2G42300, AT5G10750, AT2G27775, AT3G29077, AT2G18180, MIR394a, AT5G55870, G3Pp1, PSAG, AT4G04655, NEK5, AT5G46620, AT3G04490, AT1G33840, AT4G03940, PRK4, AT3G07380, HEB1, KRP2, AT2G14200, BUBR1, AT5G55560, WNK9, RALFL33, AT1G73530,
ARF3, ATE1, HAB1, CYP72A14, AT5G23350, AT5G12050, AT5G20090, LCR23, LHCA4, BEE2, ATL8, AT5G21970, AT5G54090, AT1G71760, AT1G76660, AT2G25480, AT5G02920, AT5G45240, AT1G11710, MIR825, AT5G37310, CRN, AT5G35160, HSP17.4, MEE47,
AT3G10470, AT3G22550, PUM8, AT1G36933, PTF1, AT3G18510, AT1G66235, AT2G28120, AT5G59830, TAS1B, AT1G22010, AT4G26130, SFP1, AT4G03923, AT1G22080, ECT5, AT3G05050, TSF, AT2G12410, AT5G45540, AT2G11135, AT3G42160, AT1G61760, CIPK23, AT1G35950,
XIG, COAD, BZIP9, AT1G43665, EXPA15, AT5G39380, GSO1, ABCC1, AT5G51360, AT2G23520, ARO4, AT5G08240, emb1138, AT3G21910, AT1G20820, AT1G24130, AT5G42170, NET1D, AT3G15250, AT5G63040, AT3G60340, FAD2, AT4G07786, NAC077, AT5G56060,
AT1G05240, AT3G51670, IDD5, CIB5, ATSERAT3;1, AT5G44150, AT5G35073, ddf2, ARR6, SERK2, AT1G48890, GLDP1, SHB, AT1G59740, SPL10, SADHU3-1, AT2G18890, AT2G16940, RBCS1B, RBL14, AT2G27940, AT5G45095, HIR2, AT4G13918, AT1G22160,
RIP5, BRS1, PWD, AT1G07200, AT3G55420, XTH8, AT3G18280, LCR69, AT1G54790, AT4G01533, PAB1, ARP1, AT5G43390, AT5G24250, AT4G14020, RCAR3, CBL, AT3G28980, UNE9, AT2G03500, AT3G22723, AT1G47530, AT1G36922, AT1G18210, AT5G08350,
AT3G24542, ADSS, AT4G31010, NAC045, AT1G10750, AT1G24160, AT5G37440, AT2G24280, GALT1, AT4G26710, AT1G19025, NEK3, AT2G27140, NUC, AT5G32569, DUF6, ERCC1, AT2G21640, AT4G09950, AT5G61570, AT2G34740, AT2G19240, CYP38, AT5G08010, AT4G37100,
AT1G14460, AT2G19850, CRC, AT1G32570, AT2G27870, AT1G18460, AT3G30803, ARK2, VLN5, CYP71B19, AT5G57150, AT3G50040, RABA1d, AT3G09375, emb1129, FdC2, AT3G50337, TIFY8, AT2G25220, AT5G29550, AT5G39410, AT3G57340, AT5G04120, AT1G14040, AT1G47900,
AT3G33103, AT3G59720, AT2G32885, AT3G07270, UGP1, AT1G52350, AT3G24535, AT2G17320, GATA5, STP1, AT2G36485, EXPA4, AT1G19230, IQD29, VPS26B, AT5G42560, HVA22E, AT1G63850, MAP70-2, LCR49, AT3G62120, PSRP4, KCO3, AT2G29660, ATBFRUCT1,
LPPepsilon1, SRF1, AT3G19230, LCR42, AT1G23990, ENODL9, AT1G22570, AT4G02320, AT5G47818, AT2G05150, AT1G44608, ERD4, AT2G20613, AT2G16015, AT1G42430, MAPKKK15, TPD1, SERAT2;1, YUC6, AT3G32914, AT2G22750, EMB3144, AT1G32045, AT1G36730, ILL3,
PBC2, AT5G38010, CAP1, LBD27, AT3G10880, APRL6, AT4G36560, A/N-InvD, AT2G04470, AT5G57100, MYB116, AT3G01810, AT5G03130, CLE25, AT4G06700, AT2G18140, AT1G20470, AT4G19829, AT1G07210, J8, AT5G63260, AT5G35880, AT5G40750, RPB5E, AT1G66855,
AT1G54120, ARIA, AT4G13470, TLP3, AT2G02061, AT5G07685, AT2G17460, PRAF1, MCA1, PGL4, AT3G28540, AT1G31983, SYP31, AT5G47060, MOR1, AT1G33080, AT1G08050, AT2G30020, PP2-B14, AT2G24140, AT3G08620, GSL11, AT5G53740, AT1G18720, ERF8,
AT5G10710, BAG1, AT5G60945, AT5G35118, AT1G58007, GSTU3, AT4G33800, AT2G40520, AT5G61190, AT3G17580, AT4G17700, AT1G53935, AT5G01175, GUS3, AGL23, AT3G21690, GBF6, AT5G64320, MIR834, AT2G22460, AT1G63420, MIR405d, AT4G35110, AGL91, HAT1,
ENT6, AT3G32940, HA8, AT5G14940, DMS11, AT3G62630, AT4G32020, AT4G10815, AT1G52700, AT5G48710, AT3G03550, MAKR5, AT3G22070, AT5G20110, AT2G37290, AT5G08450, AT2G35613, AT1G68330, FTIP1, AT3G46570, AGL66, AT1G67340, ALY2, FLA14, AT5G35945,
CHX3, ARI12, AT5G54950, AT2G39630, AT2G30160, AT2G10802, SUC2, PIN4, RGXT1, AT5G42895, AT3G06019, AT5G19485, AT3G17845, AT3G03790, ATL5, NAC057, AT3G30170, AK-HSDH II, AT1G80620, LAC8, AT1G23500, PBE1, AT5G22760, AT1G73660, IQD28,
SDG11, AT2G18150, STK, DCL2, AT4G07550, ABCC3, AT3G23255, EXO70H5, SR1, LOJ, AT5G01660, AT1G06790, AT5G40970, AT5G10730, CHX10, ACS4, AT2G03930, AT2G37950, AT3G23260, AT5G55800, AT2G17970, AT5G22100, AT3G17400, AT3G15970, UMAMIT20,
AT3G27250, AT3G49930, GS2, EXPB3, AT4G08176, GSL03, BETA-OHASE 2, AT1G34405, AT5G60142, AT4G20230, AT2G40480, AT3G58080, AT5G38170, PLAT3, AT3G24690, AT1G55690, ORP2B, AT1G49310, BBX15, GSTF10, AT2G30450, AT3G49610, AT5G39581, AT3G43832, TADA,
AT5G67550, AT3G60110, AT5G07940, NAC103, AT1G22190, AT3G28820, AT4G15610, AT5G35180, AT4G09700, NUDX25, KUP5, AT1G04140, AT5G54067, AT3G21338, AT1G19010, AT2G05820, AT2G04795, AT5G21110, AT2G42140, AT1G77020, AT5G62800, SERK5, CLE26, AT2G14400, AT1G17495,
AT1G76728, AT5G09345, AT4G38480, AT3G60790, GAF1, AT2G46787, AT3G02740, AT4G00005, ANL2, SS3, AT5G06360, AT5G22310, AT2G16905, AT4G08260, BGLU28, CSLC04, AtCDC48B, AT2G41960, AT3G43870, CRY1, GSL12, AT5G56990, AT5G20060, LCR24, AT1G09812,
AT2G38150, AT5G60710, NRT1.1, PPa2, ERF38, AT1G02710, LNG2, AT1G62030, AT1G69430, AT4G12410, BOA, AT5G40860, CCB3, AT2G22345, AT2G32487, GolS4, AT1G04880, ATMND1, CYCT1;1, AT1G65690, AT4G22360, AT4G08530, AT1G15740, AT3G45430, PIP5K2,
AT2G45360, NAC007, AT2G41800, AT4G22860, RHA1A, AT3G32894, TRM25, RTL3, SUC1, AT1G11380, SUP, PP2-A6, AT4G08022, HMA4, AT4G35820, AT1G07100, AVA-P2, EMB2763, AT1G13360, NAM, AT1G63300, TBL26, AT4G07933, AT4G14250, AT3G43402,
AT2G15345, PAB8, DFL1, AT2G12780, AT2G05750, DMC1, AT5G46080, AT5G23340, AT1G14180, AT2G40004, AT3G04000, MYB69, VHA-A1, AT5G09800, pPLAIIIbeta, AT1G06550, WRKY36, PCFS4, AT5G51055, AT5G28237, SAC51, CYCA2;1, ACA8, AT5G50050, AT1G70870,
LHT7, AT5G58375, AT1G25300, AT2G42100, AT1G36185, MYB78, HB33, AT5G36200, VHA-A2, AT5G38690, AT2G04115, AT1G73200, VPS11, RALFL8, NF-YB7, SHW1, AT1G36890, NAC3, AT3G05940, ACO2, AT2G41710, AT5G41380, NRAMP3, MT2A, MYC2,
UGT85A1, La2, AT5G33421, AT5G53940, CYP51G1, AT3G56390, HS1, ASL15, AT5G23280, AT2G32320, AT1G31380, NIP3;1, AT3G48420, FKBP13, SRF5, KAN3, AT1G76880, AT5G48140, GSTU22, AT3G54550, AT4G20210, AT2G36402, AT1G70390, AT3G54740, OPS,
PAO5, AT5G54865, MEE11, AT4G37240, AT4G39675, AT1G61730, AT2G37600, BLH4, LECRKA4.2, AT1G78810, AT3G43521, AT2G10830, AT3G52800, AT5G16200, BES1, PAP15, AT3G26000, AT4G11560, AT3G50780, HINT 2, AT3G28985, DOF2, AT3G27980, AT2G27500, CHX20,
AT2G05030, AT5G45170, AT4G04405, CRY2, AT1G51980, AIG2, MIR865, TRE1, AT3G28010, UBP5, PAL4, AT4G39860, AT2G39950, AT4G32785, AT5G41120, ATXRCC1, AtVEX1, XLG3, AT1G04990, AT3G52480, COX15, VEL1, CYP86A4, AT1G18130, AT2G15420,
PAP10, AT4G12790, AT3G42203, PIL2, AT5G56910, MYB58, NIT3, AT3G22160, AT3G50560, AT3G15430, MYB13, AT2G34080, SPC98, IAA15, AT5G61997, ALY1, AAP3, AT1G35170, RHA1B, AT1G72210, AT3G53190, NLP7, DOF4.5, AT5G52840, CDF2,
AT3G29797, AT3G42791, AT5G66820, AT4G29640, AT2G46670, AT5G23130, AT2G26520, CSLC5, AT1G15757, PRP2, SCAB1, AT4G15080, PG1, XTH15, AT5G01260, ARABIDILLO-2, AT1G24320, AT5G35940, LBD16, GRF6, AT3G55940, AT2G27680, AT1G45256, CRCK3, AT2G16980,
UBQ3, AT1G27050, AT1G14640, AT2G03958, AT1G52140, SADHU2-1, AT3G56770, RPN10, RSL1, AT5G16567, AT2G26490, AT1G50380, AT3G43432, AT2G45300, AT3G30742, FUT12, AT3G50620, AT1G31772, AT4G06595, AT4G33980, AT3G24670, AT1G61740, AT1G61980, AT1G48220, AT3G13260,
CYCA2;4, AT1G51050, AT1G09440, AT5G12060, AT1G33055, AT2G41620, AT2G35880, XTH33, HB22, AT4G36840, PROT2, LCR60, AT1G49090, AT1G05920, HEMG2, AT5G49050, AT1G27300, PAHX, AT1G36880, AT5G56460, PEX19-1, AT5G67460, CSR1, AT3G30122, FZR2,
AT1G50325, AT1G47770, IDD16, AT5G65040, BKI1, AT3G60690, AT1G62880, AT2G14730, AT3G58640, FMO GS-OX5, HRB1, AT1G27135, FUR1, TPPI, AT1G69580, AT3G28610, SWEET13, JR1, AT1G11362, AT1G30282, AT5G64341, TUB2, AT3G16230, GSNAP, AT5G28497,
GID1C, F8H, SUS6, AT3G06035, SUB1, AT1G62421, AT3G62380, AT3G19035, NPH4, AT5G37017, AT1G21350, NIT2, AT4G19060, AT5G05570, AT5G28698, AT1G51750, AT5G58100, AT4G27590, AT3G58000, AT2G19825, AT4G15830, NAC085, MYB3R2, AT2G14880, AT1G64610,
MYB66, AT3G15935, AT1G73875, AT1G64540, AIR3, AT1G50060, AIM1, AT5G62890, AT4G03720, emb2170, AT5G53410, AT5G23110, AT4G08570, AT1G10095, UBL5, HCT, CMT1, AGO3, AT5G09463, AT3G13610, AT4G16090, AT2G37100, AT2G37435, AT3G44450, KT1,
AT2G47310, EMB3011, AT4G32340, AT2G40316, AT4G37860, AT1G62420, AT5G42655, NRPB3, AT4G23040, AT1G09040, AT4G37250, AT5G01732, AT3G43640, AT3G62010, AT1G47670, AT3G05675, GTL1, ABCB12, ATECP31, CYP77B1, UGT74D1, AT1G17665, AT1G77280, AT4G34555, MEE18,
AT3G22970, TPR5, AT1G02020, AT5G49800, AT5G62770, AT2G24735, AT5G51590, ADNT1, AT3G30690, TRM4, LPAT5, MNS2, AT1G17780, ATE2F2, KUOX1, AT2G27130, AT5G49110, TEL1, WOX8, AT3G31630, AT5G36937, AT1G04684, AT3G48710, PRR1, AT5G53030,
WDR55, AT1G56630, AT3G47490, AT3G58877, AT5G18490, PRL1, AT1G13200, AT4G16920, AT4G02425, NET1A, AT5G35932, AT1G68220, AT2G05300, AGL87, SCO3, AT4G00530, AT3G49220, CHR38, ATBRXL2, RXF26, DJ1F, EMB3006, AT4G02910, AT5G65170, AT3G10760,
ACBP1, AT3G07950, AT3G11680, AT4G37030, AT1G01840, AT1G11572, NOI, AT5G50120, AT3G54570, AT1G23201, IQD14, AT3G19560, NRS/ER, AT3G25720, AT2G15950, AT3G46250, AT2G24545, PIP2;5, AT3G66654, AT3G23175, NAC071, AT1G76620, AT5G22210, ATPMEPCRD, VND1,
AT5G18710, CSLB06, AT5G28886, AT3G29220, OLEO3, AT3G21570, AGP5, AT3G44960, AT5G18525, AT5G39850, AT1G72070, AT3G54500, AT1G24530, AT5G45950, FRD3, MSRB2, AT5G49850, AT1G28630, AT2G02795, AT3G48570, AT3G22580, AT1G11120, AT5G44660, AT5G24390, AT4G15640,
MYB21, PHR1, AT5G28400, AT5G66710, AT3G60310, OVA6, AT2G33390, PFA-DSP2, CYP702A8, AT1G69030, RBOH F, ECT11, EDA21, AT1G23910, AT3G45730, DUR, GATA19, AT5G52280, AT5G60700, AT4G36925, THY-1, AT1G77855, AT1G78140, AT4G25580, XGD1,
ARF16, AT1G49440, AT3G62970, AGP12, AT4G35733, ATS3, AT5G56530, AT4G13400, AT4G06596, AT5G20100, AT5G24760, AT3G02910, PUB25, EXL4, AT4G05030, PRF1, AT3G03700, BRCC36A, GLYI7, AT5G10455, AT3G31320, AT5G26630, AT1G27620, AT4G10060, AT2G40990,
MYB40, AT1G09170, AT5G11140, AT1G16640, ARR15, BT2, BCE2, LARP6c, AT5G58640, SPK1, AT5G40040, AT1G65940, AT2G20330, AT1G79070, SERK4, AT3G54760, AZG2, AT1G05785, WRKY66, AT5G20450, AT3G52870, AT5G35540, AT2G26380, AT5G66930, SmD3,
ABCB19, AT5G25800, CLPB3, AT3G45673, AT3G45555, LACS9, AT3G50910, AT5G65470, AT2G13280, CIPK4, AT3G17350, AT2G42970, BLT, AT3G14100, AT5G56440, SRO2, AT2G02210, SDG37, AT5G62030, FKD1, AT1G07520, AT2G46535, AT5G60760, AT5G03110, AT4G08460,
KNAT5, AT1G56620, CYP79A3P, AT4G11290, AT2G40020, AT1G35600, AT4G09360, AT4G31880, AT1G71710, NTT, SKS6, AT1G43020, AT2G13590, AT5G65600, AT5G02550, AT1G54820, ASG5, TBL42, AT1G33475, AT3G29075, EDA11, AT4G32860, AT2G20060, AT1G56400, AT1G21945,
AT1G21810, AT3G26590, AT1G44890, ARGAH1, AT5G62576, FWA, SUMO5, AT5G35525, AT2G15840, AT5G26848, CNBT1, AT3G33172, AT4G37080, AT3G18020, AT4G36750, PLL1, CYP78A8, AT4G36970, AT1G62766, AT2G13000, AT5G11080, AT3G58320, AT4G02480, AT1G42924, AT5G05840,
AT5G57710, SWEET7, CUL2, GH9C2, AT3G16851, CYCB3;1, AT5G47180, AT1G63950, AT2G02640, AT2G14290, BOP2, AT3G09975, AT2G12910, AT2G22805, AT4G26580, AT3G14172, GASA4, MIR160b, ATLIG4, RR22, IRX9, AT1G22480, AT5G22090, AT5G66310, AT4G07670,
AT3G19055, AT1G33330, AT4G09432, UCC2, ATG18G, CLPR1, AT5G08440, BEE3, ABCG13, AT2G41380, AT3G05230, AT4G24050, IQD16, AT1G33110, AT3G47890, AT4G23770, AT4G10845, RPS18C, AT1G24420, AT5G24680, AT5G33253, CYP705A12, AT5G42760, AT4G01516, AT2G11040,
AT2G40230, PLA-I{beta]2, LHT2, AT3G53690, AT1G68250, AT4G01650, SWEET6, AT5G50990, AT3G61210, AT4G23110, AT3G43095, VAP27-1, AT4G19160, LEC2, AT5G11910, TRM21, MIR166d, AT4G07747, AT5G14480, AGL77, AT5G64130, AT1G79120, VPS28-1, AT5G25615, AT1G51870,
AT5G59350, AT4G03565, FBS4, TT12, AT3G49100, HEXO3, AT3G28770, AT3G62270, AT3G45275, ABCG9, WIH1, NAC044, scpl47, AT3G29440, Hrd1B, AT3G42646, BRXL1, AT2G35920, PFA-DSP1, Hsp70-2, AT4G06557, AT2G30380, AT5G47800, ERF7, AT5G18661,
AT3G33058, AT5G24870, AT3G56370, AT1G70780, AT2G39980, AT1G73580, AT2G13146, AT1G35840, AT4G17670, EDA9, MYB47, AT4G20300, AT4G05160, GATA4, AT1G20300, AT5G30584, PDV1, AT4G13445, AT4G16870, AT2G44280, AT5G54240, AT3G56810, AT5G29015, AT3G50710, AT5G57130,
AT2G14280, AT1G09320, AT1G21475, AT1G66650, BGAL12, AT5G17560, PHB3, MOD1, MSRB8, ERF-1, SFC, TBP2, AT4G08455, AT5G53451, UMAMIT41, LCR63, MYBL2, AT5G28644, SCPL7, AT2G01422, AT1G54840, AT3G43980, AT4G10680, AT3G02700, JKD,
CPK13, AT2G31620, AT2G25650, TAF2, AT4G06515, AT2G10990, BAM4, AT3G03440, AT3G27390, AT3G17120, BSK5, AT3G32035, AT5G50460, AT4G19180, AT1G37120, AT4G15660, BLH7, AT2G14110, AT1G22065, RUXF, AT3G23470, AT4G01990, AT1G36190, AT3G21040, CYT1,
AT4G34800, CUC2, LPP2, AT1G04330, SGP2, EDA6, AT5G16610, AT3G24130, COL2, NSH5, ATZW10, AT3G54270, AT5G65760, AT1G49920, AT5G44350, AT1G23170, AT5G07040, SADHU3-2, AT4G36105, AT1G70740, AT5G55860, H2AXA, AT5G05140, MSRB1, SULTR3;1,
CYCB1;5, RNL, AT5G47660, RTL1, AT3G30685, NST1, GAI, AT5G17460, CW9, AT2G44210, AT2G04925, AT2G23070, INH3, LCR39, EMB2785, AT1G70020, AT1G52320, AT1G12120, NAC062, AT3G03940, AT5G45745, AT4G11910, AT4G23720, ABCB15, AT1G23980
